# PMC2894618__F2

Organism: Homo sapiens
Source: Harmonizome dataset PFOCR Pathway Figure Associations 2023
Set type: pathway

Lineage relationships of cells originating in the otocyst (Pathway Figure Optical Character Recognition, )

Genes (10):
- ATOH1 (atonal bHLH transcription factor 1)
- FGF20 (fibroblast growth factor 20)
- FGF8 (fibroblast growth factor 8)
- FGFR1 (fibroblast growth factor receptor 1)
- FGFR3 (fibroblast growth factor receptor 3)
- GLI3 (GLI family zinc finger 3)
- HEY2 (hes related family bHLH transcription factor with YRPW motif 2)
- PROX1 (prospero homeobox 1)
- SHH (sonic hedgehog signaling molecule)
- SOX2 (SRY-box transcription factor 2)

Study: PMC2894618
Link: https://pfocr.wikipathways.org/figures/PMC2894618__F2.html
